Organism: Rattus norvegicus
Source: Gene Ontology annotations
Aspect: biological process
Further genes annotated only to more specific terms: 371
Evidence codes: IEA electronic annotation; IMP mutant phenotype; ISO sequence orthology

Genes annotated directly (3):
- Jak2 (Janus kinase 2): involved in, IMP PMID:15256805; IEA
- Ccn2 (cellular communication network factor 2): involved in, IMP PMID:18613219
- Lilra5 (leukocyte immunoglobulin like receptor A5): involved in, ISO

GO term: positive regulation of cell activation
Any process that activates or increases the frequency, rate or extent of activation.
Identifier: GO:0050867
Synonyms: up regulation of cell activation; up-regulation of cell activation; upregulation of cell activation
Parent terms: is a positive regulation of cellular process; is a regulation of cell activation; is a positive regulation of multicellular organismal process
Regulates: positively regulates cell activation
Child terms with annotated genes: positive regulation of leukocyte activation (349); positive regulation of platelet activation (13); positive regulation of satellite cell activation involved in skeletal muscle regeneration (2); positive regulation of astrocyte activation (3); positive regulation of hepatic stellate cell activation (11)
